# decreased protein palmitoylation during meiosis

Organism: Schizosaccharomyces pombe
Source: PomBase single-locus phenotype annotations

A cellular process phenotype in which the palmitoylation of one or more specific proteins, or of specific protein sites, occurs to a lower extent than normal during one or both meiotic nuclear divisions.

Genes whose perturbation gives this phenotype (1):
- erf2 (palmitoyltransferase Erf2): erf2+ (wild_type, Knockdown, Western blot assay) PMID:23843742

Identifier: FYPO:0002512
Synonyms: decreased protein palmitoylation during meiotic nuclear division; reduced protein palmitoylation during meiosis
Parent terms: is a decreased protein palmitoylation; is a abnormal protein palmitoylation during meiosis
